# CRELD1

Organism: Homo sapiens
Source: miEAA, miRTarBase mature

microRNAs (2):
hsa-miR-346 hsa-miR-26b-5p
